Organism: Rattus norvegicus
Source: Alliance of Genome Resources disease annotations
Evidence codes: IEA electronic annotation

Associated genes (1):
- Fhl1 (four and a half LIM domains 1): implicated via orthology, IEA based on FHL1 (Hsa)

Disease: reducing body myopathy 1B
A myopathy that is characterized by by the presence of intracytoplasmic inclusion bodies strongly stained by menadione-linked alpha-glycerophosphate dehydrogenase in the absence of substrate, alpha-glycerophosphate, with late childhood or adult onset, and that has material basis in mutation in the FHL1 gene on chromosome Xq26.
Identifier: DOID:0080687
Synonyms: RBMX1B; REDUCING BODY MYOPATHY, X-LINKED 1B, WITH LATE CHILDHOOD OR ADULT ONSET; reducing body myopathy, X-linked, childhood-onset
Parent terms: is a X-linked monogenic disease; is a Reducing Body Myopathies
